# osteosarcoma

Organism: Homo sapiens
Source: Harmonizome dataset GWASdb SNP-Phenotype Associations
Set type: phenotype
Association: gene-phenotype associations by manual GWAS curation
Measurement: genetic association by data aggregation from genome-wide association and other genetic association studies

A sarcoma originating in bone-forming cells, affecting the ends of long bones. It is the most common and most malignant of sarcomas of the bones, and occurs chiefly among 10- to 25-year-old youths. (From Stedman, 25th ed). A malignant mesenchymal tumor arising from the bone.|A usually aggressive malignant bone-forming mesenchymal tumor, predominantly affecting adolescents and young adults. It usually involves bones and less frequently extraosseous sites. It often involves the long bones (particularly distal femur, proximal tibia, and proximal humerus). Pain with or without a palpable mass is the most frequent clinical symptom. It may spread to other anatomic sites, particularly the lungs. (Experimental Factor Ontology, EFO_0000637)

Genes (12):
GRM4, ADAMTS6, ADAMTS17, TASOR2, ARHGEF10, CREB5, ZC3H3, KCNMA1, MTSS1, GPR149, TRAPPC9, RAD50

Link: http://jjwanglab.org/gwasdb/gwasdb2/gwasdb2/go_trait/HP:0002669
